PMC9169495-cd-21-0813 Supplementary Methods And Figures suppst1-st10.docx-9-ALK ALK
Homo sapiens, Enrichr library Rummagene kinases

Study: PMC9169495
Set type: gene sets mined from supplementary tables of open-access papers
Resource: https://rummagene.com/

Genes (31):
- ATM (ATM serine/threonine kinase)
- BCL2L1 (BCL2 like 1)
- BRIP1 (BRCA1 interacting DNA helicase 1)
- CCNE1 (cyclin E1)
- CDKN1A (cyclin dependent kinase inhibitor 1A)
- CIC (capicua transcriptional repressor)
- DAXX (death domain associated protein)
- EPHB1 (EPH receptor B1)
- FANCC (FA complementation group C)
- FGF14 (fibroblast growth factor 14)
- FH (fumarate hydratase)
- GATA1 (GATA binding protein 1)
- GNAS (GNAS complex locus)
- HSP90AA1 (heat shock protein 90 alpha family class A member 1)
- HSP90AA4P (heat shock protein 90 alpha family class A member 4, pseudogene)
- IRF2 (interferon regulatory factor 2)
- KDM6A (lysine demethylase 6A)
- LMO1 (LIM domain only 1)
- MDM2 (MDM2 proto-oncogene)
- MSH2 (mutS homolog 2)
- NFE2L2 (NFE2 like bZIP transcription factor 2)
- NTRK2 (neurotrophic receptor tyrosine kinase 2)
- PDGFRB (platelet derived growth factor receptor beta)
- POLD1 (DNA polymerase delta 1, catalytic subunit)
- PTEN (phosphatase and tensin homolog)
- RBM10 (RNA binding motif protein 10)
- SDHC (succinate dehydrogenase complex subunit C)
- SMO (smoothened, frizzled class receptor)
- STAG2 (STAG2 cohesin complex component)
- TET2 (tet methylcytosine dioxygenase 2)
- U2AF1 (U2 small nuclear RNA auxiliary factor 1)
